Organism: Arabidopsis thaliana
Source: Gene Ontology annotations
Aspect: biological process
Evidence codes: IMP mutant phenotype

Genes annotated directly (4):
- emb2458 (FtsH extracellular protease family): acts upstream of or within, IMP PMID:30137570
- PMDH1 (peroxisomal NAD-malate dehydrogenase 1): acts upstream of or within, IMP PMID:18685043
- AT4G10300 (RmlC-like cupins superfamily protein): acts upstream of or within negative effect, IMP PMID:28959350
- PMDH2 (peroxisomal NAD-malate dehydrogenase 2): acts upstream of or within, IMP PMID:18685043 | involved in, IMP PMID:18685043

GO term: regulation of photorespiration
Any process that modulates the rate, frequency or extent of photorespiration. Photorespiration is a light-dependent catabolic process occurring concomitantly with photosynthesis in plants (especially C3 plants) whereby dioxygen (O2) is consumed and carbon dioxide (CO2) is evolved.
Identifier: GO:0080093
Parent terms: is a regulation of biosynthetic process
Regulates: regulates photorespiration
